Sucrase-Isomaltase Deficiency
Rattus norvegicus, PathWhiz, Enrichment Map gene sets

Identifier: PW122101
Note: members projected from human orthologs

Genes (11):
Gpi, Hk2, Agl, Pgm2l1, Gusb, Ugp2, Amy2, Pygl, Gck, Ugt2b1, Ugdh
